NEK2
Homo sapiens, Harmonizome dataset Kinase Library Serine Threonine Kinome Atlas

NIMA-related kinase 2. This gene encodes a serine/threonine-protein kinase that is involved in mitotic regulation. This protein is localized to the centrosome, and undetectable during G1 phase, but accumulates progressively throughout the S phase, reaching maximal levels in late G2 phase. Alternatively spliced transcript variants encoding different isoforms with distinct C-termini have been noted for this gene. [provided by RefSeq, Feb 2011] (NCBI Entrez Gene Database, 4751)

Set type: kinase
Association: substrate-kinase associations from high-thorughput phosphoproteomics data
Measurement: protein phosphorylation by PSPA

Genes (100):
SLC49A4, ORAI1, RPP38, LRCH2, MARCHF7, VDR, PEAR1, UTP15, BUD23, TNRC6B, VTN, KIF20A, USP54, CHL1, NUMB, FXYD1, NR2F6, DGKG, DGKD, TCEAL1, LUZP1, CLCN7, CDK17, ATP8B1, SEPTIN9,
PLEK, FRK, MYO18A, IL16, STK39, KCNQ4, KCNQ5, PLEKHA3, KIF13A, RALGAPB, GIPC1, RASAL3, SCYL1, ARF4, CD6, ABCC5, KHDRBS1, GJA1, SRSF7, TANC1, TANC2, PLEKHO1, PPP2R5A, PTGDR2, GIPC3,
FHOD1, ABCB1, HERC1, CAMLG, RNF123, SLC45A4, NFATC1, PNPO, ANKRD33B, MIDEAS, DVL3, TICRR, DOCK7, HOXA9, PIMREG, SLC18A2, DNPH1, RSRC2, ADCY5, KCNA5, CYFIP1, NHSL3, FAT1, CXorf49B, EEF1G,
PDXDC1, SUN1, RHBDF2, TRPM8, LIMK2, FOXO3, GMIP, DIDO1, PPP1R3E, CASR, KCNK12, FOXO1, TAF2, ARHGAP45, JAK1, KLF5, FHDC1, DUOX1, DENND4B, GNA15, CAVIN3, CNTROB, LLGL2, LLGL1, ZNF407
